ZNF782 (zinc finger protein 782)
Homo sapiens, ChEA3, ARCHS4 co-expression library

Content: the 300 genes whose expression follows the factor's most closely across public RNA-seq samples

Co-expressed genes (300):
MAT2A, CHD9, TET2, KMT2C, LUC7L3, RBL1, TRPC5, ALMS1, PHKA2, TIGD1, SMG1P1, SMG1, DMXL1, RALGAPA1, KIAA1328, CEP152, ATP9B, RPAP2, SYNE2, KLHL25, CYP2C61P, HERC1, VPS13B, BLTP1, BIRC6,
UBE3A, MACF1, POLR1HASP, KRT18P7, SMG1P3, SLC6A12, CCDC144BP, HELZ, FRK, MINDY2, VPS13C, BDP1, DDHD1, OR4M1, KLHL11, AKAP9, MGA, PCM1, MIPOL1, RNF169, INTU, WBP1LP12, CCDC144A, FSIP2, SLC22A15,
UTRN, ANKRD36, B4GALNT2, OR7E104P, TAS2R13, SSTR2, ZNF460, OR7E22P, KCNB1, ZNF675, KMT2A, CEP295, ZBTB37, ENPP4, NFAT5, PPIP5K2, PDE6A, ADAMTSL3, TOPORS, LRRC37A4P, UBN2, LRRC37A16P, BLOC1S6, ASTN2, RBP3,
VPS13A, ANKRD36BP2, REV3L, CEP192, HECTD4, ATM, ATP8B4, LRBA, SOCS7, DICER1, SFT2D2, MED13, SYNE1, UBR3, AIPL1, ROM1, BPTF, PLCG2, SHPRH, GARIN2, CHD1, USP34, SMCHD1, ZSCAN30, IGLVI-20,
SZT2, DPY19L2P2, VPS13D, MTRNR2L1, PTAR1, APOL4, FAM209A, MYCBP2, NIPBL, FAM228B, HERC4, IMPG1, ZNF292, CCDC125, BRWD1, UNC80, GOLGA8H, ASH1L, NRL, UBR5, EFCAB6, CCDC14, MYO9A, BCLAF1, EXOC6,
GNAT1, SULT1B1, PHIP, RHO, OR51C4P, PRM1, SNX13, EPC1, KCNV2, CLN5, SERF2, MTRNR2L8, RPSAP41, DST, ZNF562, ARL17A, SENP6, B3GALNT2, NSD1, MPHOSPH9, RIF1, ADAM32, CFL1, NEDD4, CLK4,
TMED9, ZNF345, SLC25A43, NTRK3, TRMT5, BMS1P1, DENND5B, DEFB136, RUFY2, ICE2, N4BP2L2, SCAF8, NF1, XRN1, WBP1LP8, ZNF280D, OR7E110P, POGK, RGPD6, PNISR, BAZ2B, APC, ZNF354C, LRP1B, ASXL2,
RHOXF1P2, DISC1, ELK4, NPVF, ZDHHC4P1, CCN6, LPGAT1, MCPH1, ABI2, TAOK1, MYL6, WDFY3, GPR75, WDPCP, TCERG1, NUFIP2, ZNF37BP, SPG11, ACOT11, ATP5MFP6, LRRC37A3, GUCA1B, OGA, SAG, WBP1LP10,
SETD2, ARFGEF1, SYCP2L, AP2S1, CHD6, RABGEF1, CPAP, ZNF704, RGPD8, DDX17, BEST3, ODF1, NKTR, FRYL, ASB3, PRPH2, POLR2J3, KLF11, TARBP1, COX8A, ZNF519, ZNF91, DPY19L2, SOS2, TMEM14EP,
FAU, AKR1B15, MTRNR2L6, ANKRD17, TRIM33, GIGYF2, ATAD2B, SLC22A14, KIF18A, KATNAL2, MON2, CAPS2, JMJD1C, USP25, PHC3, RPL8, NRSN1, GRK1, DNM1P51, PFN1P2, USP24, ATG2B, ANKRD36C, CAPZB, BOD1L1,
SNX18P3, CHRNA5, SMARCA2, EML6, PDLIM7, ATXN3, MTRNR2L11, PACRGL, NUCB1, GADL1, RAB5C, PRM2, PRDX5, CHML, COX6B1, NME2, NECAB1, CNTRL, DMXL2, OR10B1P, VWA8, PEAK1, MBD5, KDM5A, GPR155,
LNPEP, ARHGEF12, BCAP31, RGPD5, PEX1, RANBP2, GPATCH2L, ZNF680, SYT16, CFAP69, ARID1B, LCOR, GAB1, GOLGA6L9, PIAS1, FUNDC2P3, AHCTF1, EEA1, TPD52L2, STAG3, RPL29, MED13L, VCPIP1, ARF1, FBXO15
